Set: vulval paget's disease
Species: Homo sapiens
Database: Harmonizome dataset DISEASES Text-mining Gene-Disease Association Evidence Scores
Set type: disease
Association: gene-disease associations from automated text-mining of biomedical literature
Measurement: association by text-mining

Genes (8):
- PIP (prolactin induced protein)
- KRT20 (keratin 20)
- KRT7 (keratin 7)
- UPK3A (uroplakin 3A)
- ERBB2 (erb-b2 receptor tyrosine kinase 2)
- ITGA2 (integrin subunit alpha 2)
- CD86 (CD86 molecule)
- FOXP3 (forkhead box P3)
